Disease: hepatoblastoma
Species: Homo sapiens
Database: Alliance of Genome Resources disease annotations
Description: A malignant neoplasm occurring in young children, primarily in the liver, composed of tissue resembling embryonal or fetal hepatic epithelium, or mixed epithelial and mesenchymal tissues. (Stedman, 25th ed)
Identifier: DOID:687
Synonyms: HBL; hepatoblastomas
Parent terms: is a liver cancer; is a Complex and Mixed Neoplasms
Evidence codes: IDA direct assay; IEA electronic annotation; IEP expression pattern; IMP mutant phenotype

Associated genes (17):
- APOA1 (apolipoprotein A1): marker, IEP PMID:27974108
- AXIN2 (axin 2): marker, IEP PMID:11809809
- CDH1 (cadherin 1): marker, IEP PMID:16465411
- CLDN1 (claudin 1): marker, IEP PMID:16647953 | marker via orthology, IEA based on Cldn1 (Rno)
- CTNNB1 (catenin beta 1): marker, IEP PMID:10398436
- DPEP1 (dipeptidase 1): implicated, IMP PMID:31541079
- FAS (Fas cell surface death receptor): marker, IEP PMID:10398166
- GPC3 (glypican 3): marker, IEP PMID:23530909
- MIR21 (microRNA 21): marker, IEP PMID:27601233
- MIR34A (microRNA 34a): marker, IEP PMID:27046304
- MKI67 (marker of proliferation Ki-67): implicated, IDA PMID:31541079
- NAP1L1 (nucleosome assembly protein 1 like 1): marker, IEP PMID:12935928
- SALL1 (spalt like transcription factor 1): marker, IEP PMID:23822878
- SALL4 (spalt like transcription factor 4): marker, IEP PMID:23822878
- SMO (smoothened, frizzled class receptor): marker, IEP PMID:21159571
- SPOP (speckle type BTB/POZ protein): marker, IEP PMID:24912477
- ZFHX3 (zinc finger homeobox 3): marker, IEP PMID:33368532
